FUT4 (Homo sapiens): relations recorded in curated interaction databases

FUT4 interacts with AOC3 (BioGRID) [PMID 33961781]; BSCL2 (BioGRID) [PMID 33961781]; CR1 (HPRD) [PMID 3305706]; CTLA4 (BioGRID) [PMID 33961781]; HFE (BioGRID) [PMID 33961781]; HLA-DPA1 (IntAct/BioGRID) [PMID 26186194, 28514442, 33961781]; ISG15 (BioGRID) [PMID 16884686]; ITGB2 (HPRD) [PMID 3305706]; LRP3 (BioGRID) [PMID 33961781]; PCDHGB5 (BioGRID) [PMID 33961781]; SELP (HPRD) [PMID 7508745].